adenylylsulfate kinase activity
Arabidopsis thaliana, Gene Ontology annotations

Catalysis of the reaction: adenosine 5'-phosphosulfate + ATP = 3'-phosphoadenylyl sulfate + ADP + H+.

Identifier: GO:0004020
Synonyms: adenosine-5'-phosphosulfate 3'-phosphotransferase activity; adenosine-5'-phosphosulphate 3'-phosphotransferase activity; adenylyl-sulfate kinase activity; adenylyl-sulphate kinase activity
Parent terms: is a kinase activity; is a phosphotransferase activity, alcohol group as acceptor
Aspect: molecular function
Evidence codes: IBA biological aspect of ancestor; IDA direct assay; IEA electronic annotation

Genes annotated directly (4):
- APK4 (adenosine-5'-phosphosulfate (APS) kinase 4): enables, IDA PMID:19304933; IEA; IBA
- AKN2 (APS-kinase 2): enables, IEA; IBA
- APK (APS kinase): enables, IDA PMID:11488606; IEA; IBA
- APK3 (adenosine-5'-phosphosulfate (APS) kinase 3): enables, IDA PMID:19304933; IEA; IBA

Genes annotated directly: enables, IBA (4):
APS1, APS2, APS3, APS4
